Organism: Homo sapiens
Source: Harmonizome dataset WikiPathways Pathways 2014
Set type: pathway

Genes (94):
ACKR1, ADGRD1, ADGRE2, ADGRE3, ADGRF5, ADGRG1, ADGRL2, ADGRL3, ADGRV1, ADORA2A, ADORA3, ADRA1D, ADRB2, ALG6, C5AR2, CCKBR, CCR5, CELSR1, CELSR2, CELSR3, CHRM2, CHRM3, CXCR1, CXCR2, CXCR3,
DRD3, DRD4, EDNRA, F2R, FSHR, GHRHR, GNRHR, GPR132, GPR135, GPR143, GPR162, GPR17, GPR176, GPR18, GPR183, GPR55, GPR61, GPR62, GPR83, GPR84, GPR88, GRM1, GRM8, GRPR, HRH4,
HTR1F, HTR2A, HTR7, LGR6, LTB4R2, MCHR2, NTSR1, OR10A2, OR10A5, OR1E1, OR1F1, OR1G1, OR1N1, OR2A20P, OR2A4, OR2A5, OR2A9P, OR2B6, OR2F1, OR2M4, OR3A1, OR3A3, OR3A4P, OR5AC2, OR5E1P,
OR6C2, OR6C3, OR7A17, OR7E24, OR8G1, P2RY11, P2RY13, PROKR2, PTGFR, RXFP1, RXFP3, S1PR1, SMO, SSTR2, TAAR2, TAAR3P, TAAR5, UTS2R, VN1R1

Set: GPCRs, Other(Homo sapiens)
Link: http://www.wikipathways.org/instance/WP117_r82985
